microRNA set: hydrogen peroxide metabolic process (GO:0042743)
Species: Mus musculus
Database: miEAA, GO Annotations indirect mature

microRNAs (14):
mmu-miR-1192, mmu-miR-1195, mmu-miR-150-5p, mmu-miR-21a-5p, mmu-miR-3065-5p, mmu-miR-3082-5p, mmu-miR-3089-5p, mmu-miR-3110-5p, mmu-miR-495-3p, mmu-miR-5125, mmu-miR-5127, mmu-miR-668-3p, mmu-miR-713, mmu-miR-759
